regulation of G protein-coupled receptor signaling pathway (GO:0008277)
Rattus norvegicus, miEAA, GO Annotations indirect mature

microRNAs (2):
rno-miR-124-3p rno-miR-29b-3p
